# Glucocorticoid receptor agonist-1

Organism: Homo sapiens
Source: Probes & Drugs

Targets (4):
- CYP2C9 (cytochrome P450 family 2 subfamily C member 9): biochemical pActivity 4.74
- ESR1 (estrogen receptor 1): biochemical pActivity 4.52
- NR3C1 (nuclear receptor subfamily 3 group C member 1): biochemical pActivity 8.54; cellular pActivity 8.52
- PGR (progesterone receptor): biochemical pActivity 7.12
